Gene set: CAL-12T
Species: Homo sapiens
Database: Harmonizome dataset COSMIC Cell Line Gene Mutation Profiles
Set type: cell line
Association: gene-cell line associations by mutation of gene in cell line
Measurement: gene mutation by data aggregation

Genes (775):
PRRC2A, TTC3, IL21R, PRDM2, MAPK15, ATAD2, TBCK, NISCH, MYH13, ATG7, E4F1, DEFB116, EIF3D, AMER3, CSMD1, H1-3, SLC35G1, SLC4A8, KCNAB1, OR10Q1, SYNE1, SGMS1, TPCN1, BOLL, SCN2A,
SPAG6, DPP4, DCTN6, ITGA4, NPY4R, PRIM2, OR4M2, PUF60, CD1B, NPY1R, FAM47A, CYP2C9, MGAT3, NTRK3, REG1B, FURIN, VWF, SLC16A12, SIPA1L3, SLC22A20P, RAB11FIP1, KDELR1, NEB, TRAM1L1, PTGS1,
SEMA6A, OGDHL, SPATA31A6, PCNX2, IL17RE, PCMTD1, IL38, DNAH9, TLL1, ZNF181, PTPRK, PCDHA3, SEC24D, NXPE3, ANKRD30B, DRGX, ENAM, RYR2, DDX11, PPFIBP2, DENND5B, OR8H1, LRRTM4, CD83, IL33R,
SCN4A, PDZRN3, JAK2, PLXNB2, EPB41L3, SMARCAL1, GPR107, PCDHA4, PXDN, GBP3, ZNF454, TMEM132B, ATP2B3, CFAP57, GALNT12, ZMYM1, CKM, SNW1, ZNF812P, COL6A3, FBXO11, ASNSD1, COL20A1, FIGNL1, NFATC4,
FOXC2, UST, MUC4, MAGI3, CEP295, MICAL3, RUFY3, HDAC4, OR2B3, ANK2, PALLD, RIPOR1, NUP205, B3GALNT1, DLC1, OR10S1, LEPR, TIAM1, CCDC116, ARRDC4, SST, SLC23A3, GALNT6, STON1-GTF2A1L, LAMA4,
PREX2, ANO10, FAM107B, CYP11B1, POTED, PARL, BBS12, FYRD1, PSG1, CAPN15, ZFC3H1, TMPRSS9, SETX, TRPV6, NRXN1, DLGAP2, ERAL1, CLUL1, BOP1, SYDE2, CCDC175, DOP1A, CIB2, KIF5C, FSHR,
FOLH1, TBC1D12, MED15, ZNF711, LMOD2, LRRN1, ZNF500, ADAMTS19, TTC14, CSMD3, EPSTI1, KRTAP9-4, HERC2, MPPED2, PASK, SFMBT2, ZNF480, KIAA1671, HOXB13, CDH9, TM9SF4, ADGRG3, TXNRD1, MYNN, SHISA6,
ABCB5, EPB41, JCAD, SGF29, FASTKD4, DSG2, MTMR11, DOT1L, DDX52, SLC9A9, GRM3, BRSK1, HS3ST1, CNTNAP5, EXOC3L4, LACRT, ACVR1B, CCIN, CASP12, SEMA3D, NCAM1, EIF4B, FANK1, AFF2, NLRP12,
KATNIP, GARIN3, PCDH18, TLN2, OPRK1, PI4K2A, EIF2B1, KRTAP10-9, LYST, UMOD, OR2H1, STARD5, MYT1L, CHL1, ZNF679, KRTAP4-7, RTCA, PRLR, TGM4, KCNV2, MTF2, PADI1, TSPAN11, FBXL7, NUDT16,
MDC1, FAM135A, WDR17, AP3B2, FCAR, PCNX4, RGPD3, FLNA, PCDHB4, SLC67A2, CPXCR1, GALNT7, HADHA, ITSN1, COL1A2, ATN1, ABCB4, ADGRL3, GABRG2, ARHGEF2, ADAMTSL1, CCDC148, TMEM26, SLITRK3, ALDH4A1,
IMMP2L, IL1RAPL1, CALCA, ZSWIM2, KCNH8, FAM47B, RNF17, RNF40, TENM4, LRCH4, GALNT11, GABBR1, HIPK2, FZD10, RB1, ADGB, RANBP1, KIF21A, MYCN, CSRNP3, GOLGA8IP, DSTYK, CEACAM3, YES1, OR5B3,
GFRA1, ILDR2, TC2N, FBN1, TBX3, FCRLA, TDO2, AGAP3, FLNB, CFHR5, PTPRD, RTL1, ANKRD27, TAS2R41, TTN, ZFHX4, PPARGC1A, APP, SLC43A2, TMEM45A, PDE1A, DYRK2, AHDC1, DPP10, ZIC1,
HIP1, CPA2, PDE11A, CDH7, CELSR3, TECTB, FCRL1, SPATA20, ZNF608, SKIC3, IFT140, CNTN1, MYO7B, MTBP, GLP2R, ZCCHC7, PCLO, ZNF648, PPP2R3A, ARL14, LMO7, BRAF, PTN, MYH4, KIAA1755,
PRMT9, SH3BP4, MYH7, KCNC2, TFPI, MAP9, UNC79, ZFP1, COG5, RCN1, CIRBP, GAS7, PHC1, SMO, SLC26A7, RFPL1, LSAMP, EIF4ENIF1, ZNF561, NAV3, RIMS2, PCDH15, FSTL1, GPD1, GPRIN2,
SLC24A2, RHCG, PLIN5, LAT, FBN2, RP1L1, PRUNE2, LAMA2, IL1B, SETBP1, SHH, SEMA3A, TPTE, ATPSCKMT, EPPK1, TRPM1, COL9A3, SCN1A, RPS6KA5, DNAH6, WSCD2, TBC1D1, TAS2R8, F13A1, GAPDH,
ABCA12, CALHM4, AKAP7, GNAO1, ZNF831, LAMA3, OR5D14, ARHGAP29, SELENBP1, KMT2C, CHRD, LAMA1, C8A, DNAI3, TIMD4, RPH3AL, LRRK1, TMPRSS15, PRKCZ, POTEH, OTOS, SFRP2, RAPGEF6, TENT5D, ACSS3,
UBE4A, RP1, SHCBP1, RUNDC3B, KMT2A, CBFB, CDH12, RFC1, WASF1, SMPD4, ANKRD44, AMDHD2, INSL6, LIPC, OR2T6, CCDC33, CDS1, ENDOV, PLA2G4F, GUSB, MUC17, FHAD1, ATP10D, VSTM2A, RYR3,
HSPA12B, VPS54, ADAMTS12, N4BP2L1, ANKRD30A, TFG, SHOC2, PPP1R3A, EFCAB3, SPEN, NMRAL1, DNAH3, IFT122, SMC6, ANXA10, KCNA4, MNDA, DHODH, MYBPH, PIP4P1, KIF16B, VAV3, SPEG, ABCC9, PTPRB,
DCDC1, TP53, OR5A2, ESYT2, HYLS1, VANGL1, PDLIM2, CRIPAK, SLC15A5, ANKRD17, DNAH7, HRNR, OR1C1, RDH12, MTR, GRPR, GRID2, MADD, ALDH1B1, UBE4B, ZC3H12B, GLI2, WAC, CDH5, PCNT,
HYDIN, SEZ6, EME2, ZNF224, CDH10, NSUN2, LAMB1, DROSHA, RPL10L, FREM3, ADAM30, SGCD, MAP3K20, LHX9, ADAMTSL3, MKI67, NCAPG, DNAH5, CHST2, RAET1G, APOBEC3F, MICAL1, SYCP2, DGKG, ZNF76,
SSUH2, ACVR2A, RBPJL, PLA2G12A, MS4A14, DPYSL2, HTR3E, KLF7, SPTA1, STON1, ABTB3, GSK3B, BRD1, MTM1, SCN8A, ETFDH, CAMK4, PAPPA, LY6H, PRKG2, LRRC66, ZNF695, RPGR, PALD1, SHROOM2,
SLC12A9, ZNF322, PILRB, P2RY12, EIF2AK4, SDK1, GPM6A, TPO, SMARCA4, SBF1, ADCY8, SNX5, SACK1H, CCT6A, CNTNAP4, COG8, BTN3A2, EVC, DOCK4, TDRD1, DCDC2C, AKAP6, PCDHGC4, SCRG1, LIPI,
GJA5, ASPDH, KLHL7, MYH7B, LMX1B, LEO1, CACNA1I, HSPD1, HOXA1, WDR64, SIGLEC8, OR7A10, UROC1, RBFOX1, EPDR1, MGAT4C, KRTAP4-16, FHL1, LANCL2, PFKM, SEMA5A, RIF1, CHRM3, ABCA5, EPHA7,
CCDC57, LRRC27, GRID2IP, CES1, IRGC, OR6P1, L2HGDH, LAMC2, H2BW1, FGF3, EGR2, TET1, DAB2, OR8K3, UQCRC2, FYB1, ARID2, HIRA, CRISPLD1, NCSTN, BIVM, APBB1, ADGRA1, WDFY4, CBR1,
DUSP22, OTOF, PRB4, KIAA0586, LCE2A, SP6, KRTAP13-4, CITED2, CYP17A1, SPAG8, POPDC2, CDH8, APBA2, GGT7, ACVR2B, SIPA1L2, BTNL2, REG3G, JMJD1C, CSMD2, SNED1, ZNF804B, PCDHB5, KRTAP26-1, TSC2,
SRGAP1, HERC6, PCDH10, DCC, ADCY2, ARHGAP28, ASB18, SV2B, FPR3, PROKR1, OR8D2, SPEF2, OR4C16, LTBP1, LRP12, CACNA1E, FSIP2, TRDMT1, KRTAP4-9, SATL1, HECW1, AP2M1, BBS7, SLIT2, CHRNA7,
CCDC24, NLE1, GRSF1, LRIG2, FOCAD, ANO6, SLCO1B3, ZNF324B, CCT8L2, GRM8, GRM4, PRKCI, ZNF208, WDR7, ADAMTS5, UBE2J2, MS4A6A, TACC2, NYNRIN, ATG2B, TRIO, HSPA5, ROBO2, NAALADL2, ZNF729,
CDHR2, CDCA7, HELZ2, MPHOSPH9, RSPO1, OSBPL10, RNMT, CLEC3A, RFLNB, TAS2R7, NSD3, MYO3B, NAA30, PEAR1, STARD8, KISS1, OS9, MMP16, GDF6, SON, KLHL29, CDCP2, DRC5, SDK2, CASS4,
DNAH8, ARHGEF5, SERPINI1, FER1L6, CDYL2, GLMN, TMPRSS2, UTP20, MAGI2, SUPT5H, YIPF7, PGR, EML1, ABCC4, DCLK1, CLCN1, NIPBL, BTBD8, STRADB, ADAMTS16, OR4K5, STYXL1, SMC3, RHOBTB2, ATRN,
CXCL12, PRSS23, RALGAPB, QPCT, ELMO1, HAAO, TMLHE, KMT2E, COL14A1, ATP5F1EP2, ZP2, IFT88, NRG3, PLXNA4, TNRC6B, KRTAP19-7, RNF213, CHRM2, PHYHIPL, LHFPL4, FAM193A, ZSWIM6, FBXO32, TRRAP, OR4P4,
DNAAF5, TAOK2, WDR47, KRTAP4-6, ERCC6, OR2Y1, UMPS, AIFM2, FGFR2, XIRP2, PDCD10, PLCB1, SERPINA11, KRABD3, PFKFB3, MROH2B, CAPN5, SORCS3, HLA-F, FOXF1, CNTN4, STAB2, WDR49, OR52B6, SULT1E1
